# COLO792 SKIN

Organism: Homo sapiens
Source: Enrichr library Cancer Cell Line Encyclopedia
Set type: genes highly expressed in a cancer cell line relative to other lines
Resource: https://portals.broadinstitute.org/ccle/home

Genes (248):
LOC401022 TAC4 SKIC8 EDNRB HMG20B DSPP MYADML2 PHF7 LOC100506999 LOC100286844 DIPK1C CA14 GAPDHS SGCD CYGB GARIN1B RADIL RBMY3AP STK32A LIMS2 MTMR9LP ZFYVE26 GPR37L1 HAS2 LOC100129662
FAM238C SNCA TTTY5 NT5DC3 MAG OCA2 ROPN1 LOC100506769 SLC24A4 GREB1 LZTS1 TRIM63 MYORG SNORA74A RENBP RASSF3 TUBB4A HTR1E CCL27 LINC01588 CCDC13 GARIN4 EWSAT1 LOC100507007 LOC100506236
MGC16275 LOC100506252 LOC340107 KDR LCN10 CCN5 CIRBP-AS1 MEGF10 CSN1S2AP LOC1720 TBC1D7 TRIM51 LOC100506414 RFX4 TPPP2 LOC284395 TPCN2 FAM167B HSPB9 CCN3 SPATA25 SELE LOC283875 UBAP1L TBX2
LOC100506368 XK SHC4 LRRK2 TTC16 LOC285370 GMPR LOC100505983 CYP27A1 SPAG8 SEMA6A SLC16A8 H1-9P LOC100652965 CNTN3 ITIH3 LOC100507630 CCDC140 LOC100505912 KLHL34 C3orf70 TRIML1 PLP1 CPN1 CAPN3
WFDC10A CCL18 VXN CTNNB1 RPH3A CASQ2 PRB1 KCTD7 NR4A3 ETNPPL MLANA KSR1 LILRA4 KIF6 CABLES1 C9orf50 RXRG DAAM2 ZPBP BEST1 CDK2 GOT1L1 FMN1 LRRC74A LOC100505592
TYRP1 WWC2-AS2 HIGD1A PRTG FER1L6-AS1 LOC100507146 PMEL SLC16A6 MFSD12 LOC729506 CDK5R1 TANGO2 TF RAB3IL1 ADCY2 LOC100505774 PCYT1B KLF17 CNP KIF9-AS1 TPTE2P6 OMG SDC3 ZACN LOC284788
LAMA1 PRAMEF12 ST20-AS1 TTC23L USP6 LOC100506834 WWTR1-AS1 LINC00410 GJA3 LOC221122 WFDC1 TNXB SORBS1 HUS1B S100B OPRL1 IL12RB2 TRPM1 PARD6G CFAP100 TEKT3 LRTM2 CYLC1 LURAP1 C1QC
LINC00518 LOC401233 DYNC1I1 LOC340037 LOC402160 IGSF11 CACNA1S KCNN2 MLIP ST6GALNAC1 SMCO1 MKRN7P BANF2 HCG4 MAMDC2 MATN1 TMEM225 SCT CERT1 DPH3P1 LOC401324 GPR143 EN2 LOC100505928 MITF
MAP3K3 TYR MFAP3L ENPP7 CNDP1 LOC285000 SOX10 ENPP2 TSPAN10 SLC39A12 DCT CCDC116 IQCF4P MMP8 OR7A5 FAM225A ARX ATP6V0A4 LOC100505659 POU3F4 HPS5 LOC100506553 FAM170A SLC45A2 CITED1
SEPTIN4 C10orf53 EPB41L4A-DT SEMA6D HSPB2 PLA2G4C TBC1D16 DBF4B SNORD8 BIRC7 LHFPL1 LOC645591 BTBD9 LOC100126784 WDR31 NSG1 LRGUK BASP1-AS1 FCN2 LYRM9 ABCB5 GLB1L SLC5A4
